Bone_Dring04_28genes
Homo sapiens, GeneSigDB

Table 2 Genes (Membrane-associated) with significant mean differences between t(4;14) and non-t(4;14) cases arranged according to function (functions derived from LocusLink http://www.ncbi.nlm.nih.gov/LocusLink)

Tissue: Bone
Study organism: Human
Platform: affy_HG-U95Av2
Source paper: PMID 15355895, Table2a1

Genes (26):
ALCAM, SPN, VCAN, CCL18, LILRB5, PDIA6, TMX4, TMED10, ACKR1, SCN9A, AREG, CCRL2, FADS1, CDH2, IL10RA, CTNND2, SLC9A2, DCN, CCL13, VIM, ATP4A, ABCB1, IL9R, FOLR1, GAGE12G,
CD99
